Organism: Rattus norvegicus
Source: Rat Genome Database disease ontology annotations
Evidence codes: ISO sequence orthology

Genes annotated directly (1):
- Fam111a (FAM111 trypsin like peptidase A): ISO from CTD; ISO from OMIM; ISO from ClinVar PMID:23684011

Disease: Gracile Bone Dysplasia
Identifier: DOID:9008032
Synonyms: GCLEB; Habrodysplasia; lethal skeletal dysplasia with gracile bones; Osteocraniosplenic syndrome; Osteocraniostenosis
Parent terms: is a bone development disease; is a Craniofacial Abnormalities
